TG(18:1(11Z)/22:5(4Z,7Z,10Z,13Z,16Z)/18:3(9Z,12Z,15Z))
Homo sapiens, Harmonizome dataset HMDB Metabolites of Enzymes

Link: http://www.hmdb.ca/metabolites/HMDB49548
Set type: metabolite
Association: protein-metabolite associations by manual literature curation
Measurement: association by literature curation

Genes (34):
- CES1 (carboxylesterase 1)
- APOA1 (apolipoprotein A1)
- LIPE (lipase E, hormone sensitive type)
- PNPLA4 (patatin like domain 4, phospholipase and triacylglycerol lipase)
- MTTP (microsomal triglyceride transfer protein)
- MGLL (monoglyceride lipase)
- DGAT2 (diacylglycerol O-acyltransferase 2)
- LPL (lipoprotein lipase)
- LIPC (lipase C, hepatic type)
- LIPA (lipase A, lysosomal acid type)
- CPT2 (carnitine palmitoyltransferase 2)
- CEL (carboxyl ester lipase)
- APOE (apolipoprotein E)
- CPT1A (carnitine palmitoyltransferase 1A)
- DGAT1 (diacylglycerol O-acyltransferase 1)
- APOB (apolipoprotein B)
- CD36 (CD36 molecule (CD36 blood group))
- MOGAT3 (monoacylglycerol O-acyltransferase 3)
- PLB1 (phospholipase B1)
- P4HB (prolyl 4-hydroxylase subunit beta)
- PNPLA3 (patatin like domain 3, 1-acylglycerol-3-phosphate O-acyltransferase)
- MOGAT2 (monoacylglycerol O-acyltransferase 2)
- APOA4 (apolipoprotein A4)
- LIPF (lipase F, gastric type)
- CETP (cholesteryl ester transfer protein)
- PNLIPRP2 (pancreatic lipase related protein 2 (gene/pseudogene))
- PNLIPRP1 (pancreatic lipase related protein 1)
- CPT1B (carnitine palmitoyltransferase 1B)
- SLC27A1 (solute carrier family 27 member 1)
- APOA5 (apolipoprotein A5)
- LIPG (lipase G, endothelial type)
- PNLIP (pancreatic lipase)
- MOGAT1 (monoacylglycerol O-acyltransferase 1)
- APOC3 (apolipoprotein C3)
